# X-linked central congenital hypothyroidism with late-onset testicular enlargement ORPHA:329235

Organism: Homo sapiens
Source: Enrichr library Orphanet Augmented 2021
Set type: genes associated with a disease
Resource: http://www.orphadata.org/

Genes (101):
- SPSB4 (splA/ryanodine receptor domain and SOCS box containing 4)
- SKIDA1 (SKI/DACH domain containing 1)
- IGDCC3 (immunoglobulin superfamily DCC subclass member 3)
- GYG2 (glycogenin 2)
- DLK1 (delta like non-canonical Notch ligand 1)
- LRRTM4 (leucine rich repeat transmembrane neuronal 4)
- POU6F2 (POU class 6 homeobox 2)
- NKAIN1 (sodium/potassium transporting ATPase interacting 1)
- RCOR2 (REST corepressor 2)
- CTNND2 (catenin delta 2)
- GPC3 (glypican 3)
- KIF1A (kinesin family member 1A)
- HMGCLL1 (3-hydroxy-3-methylglutaryl-CoA lyase like 1)
- CDH8 (cadherin 8)
- GALNT17 (polypeptide N-acetylgalactosaminyltransferase 17)
- SALL3 (spalt like transcription factor 3)
- UNC5D (unc-5 netrin receptor D)
- TACR3 (tachykinin receptor 3)
- QPRT (quinolinate phosphoribosyltransferase)
- LIN28A (lin-28 RNA binding posttranscriptional regulator A)
- CNTNAP2 (contactin associated protein 2)
- GRM4 (glutamate metabotropic receptor 4)
- RNASEH1P1 (ribonuclease H1 pseudogene 1)
- PPP1R9A (protein phosphatase 1 regulatory subunit 9A)
- TAFA4 (TAFA chemokine like family member 4)
- CACNA1B (calcium voltage-gated channel subunit alpha1 B)
- MAPK4 (mitogen-activated protein kinase 4)
- FGF12 (fibroblast growth factor 12)
- SLCO1A2 (solute carrier organic anion transporter family member 1A2)
- CLDN19 (claudin 19)
- CASKIN1 (CASK interacting protein 1)
- PCDHA11 (protocadherin alpha 11)
- CECR2 (CECR2 histone acetyl-lysine reader)
- NR6A1 (nuclear receptor subfamily 6 group A member 1)
- ABI2 (abl interactor 2)
- FRAS1 (Fraser extracellular matrix complex subunit 1)
- GABRB3 (gamma-aminobutyric acid type A receptor subunit beta3)
- GALNT13 (polypeptide N-acetylgalactosaminyltransferase 13)
- PCDHA8 (protocadherin alpha 8)
- PLPPR1 (phospholipid phosphatase related 1)
- RND2 (Rho family GTPase 2)
- PAH (phenylalanine hydroxylase)
- ADCY1 (adenylate cyclase 1)
- COL26A1 (collagen type XXVI alpha 1 chain)
- FREM2 (FRAS1 related extracellular matrix 2)
- TRIM71 (tripartite motif containing 71)
- GAL3ST3 (galactose-3-O-sulfotransferase 3)
- HCN4 (hyperpolarization activated cyclic nucleotide gated potassium channel 4)
- SYT10 (synaptotagmin 10)
- CRABP1 (cellular retinoic acid binding protein 1)
- FUT9 (fucosyltransferase 9)
- DPYSL5 (dihydropyrimidinase like 5)
- SOX3 (SRY-box transcription factor 3)
- UNC13A (unc-13 homolog A)
- PCDHB2 (protocadherin beta 2)
- TYRO3 (TYRO3 protein tyrosine kinase)
- LIN28B (lin-28 RNA binding posttranscriptional regulator B)
- ZIC3 (Zic family zinc finger 3)
- FAR2P2 (fatty acyl-CoA reductase 2 pseudogene 2)
- CA14 (carbonic anhydrase 14)
- ST8SIA3 (ST8 alpha-N-acetyl-neuraminide alpha-2,8-sialyltransferase 3)
- ONECUT2 (one cut homeobox 2)
- PCDHA10 (protocadherin alpha 10)
- RIMS4 (regulating synaptic membrane exocytosis 4)
- FBN3 (fibrillin 3)
- HS3ST5 (heparan sulfate-glucosamine 3-sulfotransferase 5)
- LINGO1 (leucine rich repeat and Ig domain containing 1)
- CLDN6 (claudin 6)
- ADAMTS19 (ADAM metallopeptidase with thrombospondin type 1 motif 19)
- KIAA1958 (KIAA1958)
- PRTG (protogenin)
- SALL4 (spalt like transcription factor 4)
- OGDHL (oxoglutarate dehydrogenase L)
- SYT13 (synaptotagmin 13)
- SLC29A4 (solute carrier family 29 member 4)
- ADAMTS20 (ADAM metallopeptidase with thrombospondin type 1 motif 20)
- DTNA (dystrobrevin alpha)
- MIR1915HG (MIR1915 host gene)
- PCDHA12 (protocadherin alpha 12)
- ZDHHC22 (zDHHC palmitoyltransferase 22)
- EFR3B (EFR3 homolog B)
- ARHGAP36 (Rho GTPase activating protein 36)
- FIGN (fidgetin, microtubule severing factor)
- GRID2 (glutamate ionotropic receptor delta type subunit 2)
- TRIM24 (tripartite motif containing 24)
- ELOVL2 (ELOVL fatty acid elongase 2)
- HTR2C (5-hydroxytryptamine receptor 2C)
- IGSF1 (immunoglobulin superfamily member 1)
- ACVR2B (activin A receptor type 2B)
- CELF5 (CUGBP Elav-like family member 5)
- ADGRV1 (adhesion G protein-coupled receptor V1)
- PCDHA2 (protocadherin alpha 2)
- PLEKHH1 (pleckstrin homology, MyTH4 and FERM domain containing H1)
- SLC38A3 (solute carrier family 38 member 3)
- PHF21B (PHD finger protein 21B)
- NRG3 (neuregulin 3)
- GREB1 (growth regulating estrogen receptor binding 1)
- IGLON5 (IgLON family member 5)
- MSI1 (musashi RNA binding protein 1)
- KCNQ2 (potassium voltage-gated channel subfamily Q member 2)
- JPH3 (junctophilin 3)
